Gene set: negative regulation of ryanodine-sensitive calcium-release channel activity
Species: Homo sapiens
Database: Harmonizome dataset GO Biological Process Annotations
Description: Any process that decreases the activity of a ryanodine-sensitive calcium-release channel. The ryanodine-sensitive calcium-release channel catalyzes the transmembrane transfer of a calcium ion by a channel that opens when a ryanodine class ligand has been bound by the channel complex or one of its constituent parts. (Gene Ontology, GO_0060315)
Link: http://amigo.geneontology.org/amigo/term/GO:0060315
Set type: biological process
Association: gene-biological process associations from curated gene annotations
Measurement: association by literature curation

Genes (9):
GSTM2, GSTO1, SRI, FKBP1B, CLIC2, CASQ2, TRDN, FKBP1A, PKD2
